# early endosome to golgi transport

Organism: Homo sapiens
Source: Harmonizome dataset GO Biological Process Annotations 2015
Set type: biological process

The directed movement of substances from early endosomes to the Golgi. (Gene Ontology, GO_0034498)

Genes (10):
- LMAN1 (lectin, mannose binding 1)
- RAB6A (RAB6A, member RAS oncogene family)
- SNX1 (sorting nexin 1)
- SNX2 (sorting nexin 2)
- SNX8 (sorting nexin 8)
- STX10 (syntaxin 10)
- STX5 (syntaxin 5)
- SURF4 (surfeit 4)
- TMED9 (transmembrane p24 trafficking protein 9)
- TRAPPC10 (trafficking protein particle complex subunit 10)

Link: http://amigo.geneontology.org/amigo/term/GO:0034498
